Secondary growth hormone deficiency
Homo sapiens, Human Phenotype Ontology gene annotations

Identifier: HP:0008240
Parent terms: is a Decreased response to growth hormone stimulation test

Genes with this phenotype in their diseases (15):
- TERT (telomerase reverse transcriptase): Meningioma (ORPHA:2495, frequent)
- SMARCB1 (SWI/SNF related BAF chromatin remodeling complex subunit B1): Meningioma (ORPHA:2495, frequent)
- SUFU (SUFU negative regulator of hedgehog signaling): Meningioma (ORPHA:2495, frequent)
- PDGFB (platelet derived growth factor subunit B): Meningioma (ORPHA:2495, frequent)
- PIK3CA (phosphatidylinositol-4,5-bisphosphate 3-kinase catalytic subunit alpha): Meningioma (ORPHA:2495, frequent)
- CDH23 (cadherin related 23): TSH-secreting pituitary adenoma (ORPHA:91347, frequent); Prolactinoma (ORPHA:2965, frequent)
- MEN1 (menin 1): Prolactinoma (ORPHA:2965, frequent)
- AIP (AHR interacting HSP90 co-chaperone): Prolactinoma (ORPHA:2965, frequent)
- TRAF7 (TNF receptor associated factor 7): Meningioma (ORPHA:2495, frequent)
- BAP1 (BRCA1 associated deubiquitinase 1): Meningioma (ORPHA:2495, frequent)
- GLI3 (GLI family zinc finger 3): Pallister-Hall syndrome (ORPHA:672, frequent)
- SMO (smoothened, frizzled class receptor): Meningioma (ORPHA:2495, frequent)
- SMARCE1 (SWI/SNF related BAF chromatin remodeling complex subunit E1): Meningioma (ORPHA:2495, frequent)
- AKT1 (AKT serine/threonine kinase 1): Meningioma (ORPHA:2495, frequent)
- NF2 (NF2, moesin-ezrin-radixin like (MERLIN) tumor suppressor): Meningioma (ORPHA:2495, frequent)
